D-aspartate oxidase activity
Xenopus laevis, Gene Ontology annotations

Catalysis of the reaction: D-aspartate + H2O + O2 = H2O2 + NH4+ + oxaloacetate.

Identifier: GO:0008445
Parent terms: is a D-amino-acid oxidase activity
Aspect: molecular function
Evidence codes: IEA electronic annotation

Genes annotated directly (1):
- ddo.L (D-aspartate oxidase L homeolog): enables, IEA
